Gene list: Retinoblastoma
Species: Homo sapiens
Database: Harmonizome dataset DISEASES Text-mining Gene-Disease Association Evidence Scores 2025
Description: A retinal cell cancer and malignant neoplasm of retina and neuroblastoma and neuroendocrine tumors that derives_from the tissues of the retina. (Human Disease Ontology, DOID_768)
Set type: disease
Association: gene-disease associations from automated text-mining of biomedical literature
Measurement: association by text-mining

Genes (2410):
CDK4, TP53, RB1, CDK2, CCNL2, CDKN2A, CCND1, CDK6, E2F1, TCHP, CDKN1A, CCNA2, CCNA1, CDKN1B, MYC, MDM2, RBL2, AKT1, CDK1, E2F4, PIK3CA, PTEN, CDKN3, MTOR, PIK3CG,
BCL2, PIK3CB, PIK3CD, CCND3, E2F3, EGFR, PCNA, CTNNB1, CDKN2B, CCND2, ATM, E2F2, MYCN, CCNB1, CASP3, H3-3B, H3C12, H3-4, H3C13, ERBB2, RBBP4, H3-5, MDM4, TGFB1, CDKN2D,
CDKN2C, BRCA1, ESR1, E2F5, CCNE1, RBBP7, GAPDH, HDAC1, STAT3, HDAC9, ACTB, EZH2, JUN, BAX, CHEK1, BIRC5, EGF, CDH1, PARP1, TERT, SKP2, CDC25A, PRDM2, BCL2L1, HIF1A,
DNMT1, KRAS, GLB1, CHEK2, EP300, CIB1, SRC, UBE3A, CDKN1C, CDC6, PIK3C3, CCNE2, MAPK3, PXDN, PXDNL, E2F6, WEE1, ANXA5, BRAF, AR, SOX2, GSK3B, CDK9, FOXM1, FOS,
KAT2B, LIN52, CYCS, BRCA2, NF1, H1-0, IL6, PLK1, CDK7, CASP9, CASP8, MCL1, NFKB1, HDAC2, HRAS, CHKA, SMARCA4, BMI1, COMMD3-BMI1, HSP90AA1, MYOD1, LIN54, HSP90AB1, E2F8, IGF1R,
MYBL2, MMP9, BCL2L11, CDC25C, DICER1, AURKB, RPS6KB1, SIRT1, NOTCH1, TNF, CD274, AURKA, IGF1, E2F7, NRAS, LIN9, LIN37, SUV39H1, FGF2, CDK3, CD44, CDK5, MYB, RBL1, POU5F1,
NANOG, MGMT, EED, CD8A, MET, SUZ12, FOXO1, KIT, FOXO3, KIF14, TP53BP1, MMP2, SNAI1, H2AX, ABL1, LMNB1, KDM5A, KAT2A, CREB1, MCM7, CDH2, SMAD4, ID2, DNMT3A, APAF1,
IFNG, ZEB1, MAP2K1, DNMT3B, ARID4A, KDM1A, H2BC21, SKP1, RASSF1, CCNH, GADD45A, PPARG, DEK, XIAP, CDT1, CD4, RCC1, H4C6, IDH1, PRKDC, CDC20, H4C7, INS, H2AC18, H2AC20,
ATR, CRX, FBXW7, IL1B, SHH, ATRX, YY1, IGF2, CUL1, HDAC3, FN1, CCK, CREBBP, PMAIP1, PROM1, CCNC, PAX6, VSX2, CXCL8, SMAD3, KDR, RAD51, PDGFRA, SLCO6A1, PTGS2,
PGR, CXCR4, SNAI2, MYOG, KLF4, KDM6A, SP1, SMARCB1, PSMD10, EIF4EBP1, SMAD2, ALB, DHFR, CD34, TSC2, STAT1, ERBB3, FGF7, FGF3, FGF4, DNAH8, RAD50, HGF, DROSHA, IL2,
TBP, KDM6B, FGF10, HMGA2, SMYD2, PDGFRB, ENO2, RAF1, NCOR1, TFDP1, FASLG, MYCL, LGALS4, FGFR3, FGFR1, RELA, CYP19A1, NES, RHOA, NFKBIA, BRD4, XPO1, FGF9, FGF5, FGF8,
CSF2, FGF18, EWSR1, FGF17, HNF4A, ABCG2, PRMT5, FGF6, MLH1, RECQL4, FGF20, FGF16, FGF22, NTRK1, BUB1, TK2, MAPK8, KDM5B, STK11, KAT5, CTLA4, SYP, JAK2, BUB1B, RUNX2,
UHRF1, IDH2, ARID1A, NPM1, YAP1, XRCC6, CUL2, BECN1, MAPK1, HSPA4, FBXO5, EIF4E, BBC3, BDP1, ESD, EGR1, IL10, CCL2, TNFRSF10B, SDHC, TOP2A, CASP7, CCNB2, WT1, PTTG1,
MYF5, CXCL12, NF2, EHMT2, CCNT1, ALK, IL1A, LOX, FZR1, APC, ASCL1, JARID2, AEBP2, DAXX, DAPK1, EPCAM, CTCF, SYK, MCM3, TYMS, BANF1, JAG1, CDC25B, SMARCA2, RUNX1,
AXIN1, MEN1, PRKACB, CDC42, PTK2, PTPRC, GLI1, WRN, PHC3, PKM, RET, RBBP8, ID1, PRKACA, TWSG1, GTF2B, PTCH1, EMD, PRKACG, CHD4, CDH17, SLC2A1, CDH11, MYH14, NFE2L2,
RBPJ, ABCB1, ZEB2, PHGDH, HDAC6, AHR, RPS6KA1, TGFA, TOPBP1, CTBP1, EIF2AK3, TNFSF10, HDAC4, PPARGC1A, MITF, MSH2, CEBPA, AGO2, KEAP1, TWIST1, IFNA1, GATAD2A, PDCD4, PDCD1, CENPA,
PRDM1, KMT2A, RARA, FLT1, PAX3, ETS1, CEBPB, TGFBR2, NCOA3, CAV1, RBBP6, ERBB4, RRM2, LMNB2, AKT3, RARB, EZH1, HELLS, GATA4, DHFR2, OTX2, FOXA1, ICAM1, NOTCH2, MCM5,
AKT2, IFNB1, FGF13, SFN, HMGB1, CDC7, XRCC5, BMP4, CCNG1, PAX7, MAPK14, SOX9, MMUT, BCL2L2, GRB2, ESR2, IRS1, THBS1, FADD, DNTT, TGFB2, KITLG, GFAP, FAS, HDAC11,
CALM3, CFLAR, FGFR2, IGFBP3, JAG2, RCOR1, FLT3, USP7, GATA1, DDX1, RELB, IRF3, HSPA8, LIN28A, NCAM1, SRF, GSTP1, SETD7, JUND, RUNX3, PECAM1, PPM1D, MCM6, RPS6, FHIT,
IRF1, CGAS, CALML5, PTTG2, BTRC, MSH6, PIWIL1, HDAC8, HMOX1, CALML6, CALML4, CALML3, CDK8, SMYD3, EP400, SIN3A, REL, ELSPBP1, EIF2AK2, RARG, UBE2C, CD24, DIABLO, ELAVL1, DGCR8,
ATG5, STAT5B, CCNT2, PIWIL4, STAT5A, FOXP3, MCM4, PRKCA, CBX3, FAT1, SETD1A, LMNA, CHUK, AXL, FOXO4, EPAS1, IL4, TP73, KRT14, INSR, CHD3, MTA1, LATS1, RPTOR, RBBP9,
RING1, SERPINE1, BIRC2, PPP1CA, ATG7, RPS6KB2, ZNF239, CCN2, HNMT, TFDP3, IKBKB, SPI1, NGF, UBR4, NUCLEOLIN, TNFRSF1A, PTPN11, NEUROD1, BCL6, XPO5, KDM4A, SIRT6, SOX4, ARR3, TCF3,
SETDB1, SPP1, ULK1, SETD2, TLR4, LEF1, LATS2, POLI, SMAD7, ITGB1, TIMP3, MKI67, ID4, PRMT1, DDB1, CBX5, RBX1, KLK3, CCL5, PIK3R1, MMP3, ALDH1A1, PLAU, MMP1, SHC1,
PAX5, SAP30, GATA3, ERCC1, KDM5C, CDC45, SREBF1, NRIP1, SIRT2, LDHA, RICTOR, JAK1, CYP1A1, MAPK12, TET1, BCR, OLIG2, TIMP1, BTG2, KLF6, ETS2, THY1, SIN3B, EID1, CKS1B,
UBE2S, KRT5, BIRC3, RASA1, MDC1, CCNF, VCL, FASN, TRRAP, WNT3A, ITGAM, TCF4, CD40, NOTCH3, PALB2, HSPB1, TXN, CARM1, CHGA, DYRK1A, ODC1, CDK12, LOC102723407, RHO, WNT1,
PXN, RHEB, MECP2, MAP1LC3B, HK2, KMT2C, TGFBR1, ARID2, TERF1, RAD9A, RNF2, SMARCC1, YBX1, ROCK1, CENPF, SMYD1, ARNT, CDK13, CD19, MYF6, WDR5, HSPB3, CD80, LEMD3, SUMO1,
TRIM28, INSM1, CXCL1, CD28, TET2, HSPA5, STMN1, STUB1, MT1G, RPS6KA3, PTPN14, PCGF2, COPS5, DOT1L, CDH13, TIMP2, ATOH1, MMP7, SPOP, HIC1, IDO1, FBXO4, MUC1, PPARA, DKK1,
HIPK2, L3MBTL1, MAP3K5, PPP1R10, FANCD2, CXCL10, TMPO, SIRT3, BAP1, KIF11, NTMT1, CLSPN, CD86, PRDM16, NQO1, ILK, MAPK7, PPP1R26, DDIT3, MED4, CASP2, RYBP, NR3C1, DNMT3L, MAF,
VCAM1, CENPE, GNAQ, GLI2, SFRP1, NGFR, PIK3R3, AXIN2, KMT2D, CUL3, LIF, PMS2, CCNG2, KDM2B, NDC80, FOSL1, ZFP1, WNT5A, TFRC, NRG1, CSF3, MSI1, CUL4A, IL3, VHL,
PCGF1, UBTF, PML, CTBP2, EEF2, KMT5A, CSF1, TNFRSF10A, ENG, SRY, CBX7, HOXA9, SOCS1, NCOA2, HNRNPK, CALR, MAD2L1, BRD2, TMC6, WIF1, RBAK, HSPB2, GSK3A, MTAP, KMT5B,
TJP1, GPX4, TK1, DUSP1, KLF5, RBP3, SQSTM1, XRCC1, NEK2, SRSF1, SUMO2, KIF20A, NPAT, UBE2I, DYRK1B, RABIF, BNIP3, MAX, NSD2, MAPK11, ANXA8, SMARCA5, SOCS3, MAML1, NEDD8,
MAP3K1, ESPL1, CCN1, BDNF, ATF3, HAVCR2, BMP2, HEY1, MMP14, LCK, CD276, TTK, PLK4, IL15, NR2E3, HNF1A, IGFBP5, CCNK, PI3, TRADD, COL18A1, TEK, TRAF3, CSF1R, APEX1,
POTEF, CFL1, MEIS1, IKZF1, PLG, TP63, DAPK3, NME1, TYR, BUB3, PDGFA, CDC14A, TRAF6, PDCD1LG2, NUP98, BMP7, TACC3, EXO1, AREG, MAP2K3, RAD52, PLEK, NDN, LRP6, RB1CC1,
IKBKG, IL7, MTF2, FKBP1A, NSD1, RBBP5, DAPK2, BAD, IL17A, MLLT3, ING1, MORF4L1, MC1R, TAF1, CDC73, PPARD, ARID4B, ATRIP, RBAK-RBAKDN, SIRT7, SCRIB, GPX3, TBX2, UBE2K, SOX10,
NCAPD3, LRP5, RAC1, SLC1A5, GTF3C1, MAPK13, CASP1, BAK1, CAMKMT, GPX2, PDK1, DDIT4, FGF1, DLL1, AGO1, DBF4, BID, TBL1X, ID3, GATA2, CD40LG, CD99, PLEK2, KAT6A, NOX4,
PDPK1, EPOP, SOS1, KLF2, H2AZ1, SERPINB5, POU3F2, KDM5D, ABCC1, CEBPD, CYP1B1, NKX3-1, CD47, NCOA1, REST, FGFR4, KLRK1, CHFR, ATF4, VEGFC, CYLD, IGF2R, KRT18, LAG3, MAP3K2,
EMC9, RAD17, CD38, ATG12, GPX7, STAT6, XRCC4, CDK16, MTA2, HCFC1, PDGFB, RCHY1, GJA1, RPL11, CADM1, NUMBL, CTRL, TUG1, CCNB3, GP5, BANF2, GPX8, TFAP2A, SLBP, KDM4C,
MECOM, DVL1, SPARC, GPX5, FANCA, CTCFL, SLC7A11, GATAD2B, HPRT1, TLR9, BCOR, DLL3, NUMB, CDK5R1, PPP1R8, SGK1, GLI3, GPX6, FUT4, AGT, SMARCA1, ANGPT1, BARD1, LGR5, RPS6KA2,
MYD88, DDB2, NT5E, PPP1CB, BBOX1, IGFBP7, HDAC5, CSNK1A1, NKX2-1, RPA2, FBXW8, ARID1B, SOD2, GNA11, MAP2K4, TNFRSF9, LIN28B, PPP1CC, HNRNPA1, AFP, MCM10, FEN1, NEUROG1, SMO, CXCR2,
TLR3, CEACAM5, SMAD5, PTGDR, TNFSF11, DLL4, HMGCR, WDR77, CDK14, FOXP1, CFL2, SP7, RRAD, SAP18, MAPK9, NFKB2, KRT8, BGLAP, DLK1, GZMB, SIX1, TEAD1, HDAC10, B2M, LGALS3,
EIF4G1, PRKCD, MYH6, DKK3, VIM, KDM4B, ACTL6A, TFDP2, KDM3A, DDX3X, TOP1, EPHA2, CBX1, PPP1R12A, CTTN, MED12, HES1, IL13, SDC1, KMT5C, UCP1, CUL4B, CDC37, NOS3, STAT2,
H2BC11, FOXA2, THRB, MEF2C, TBL1XR1, CA9, KRT19, EIF2S1, IL18, PRF1, MT1E, HES5, HUWE1, POU4F2, XBP1, NUPR1, TBK1, SCARB1, NUP153, TIMM8A, GLS2, H2BC17, BCL3, GATA6, BCL2A1,
PPP2CA, NACC2, RAD21, SST, PRMT2, SUFU, FUS, NUMA1, CUL7, GLS, CDK10, ATF6, SDHB, SRPK1, H3-3A, EDN1, FLT4, ATOH7, UBN1, TP53INP1, RXRG, ZBTB16, RTL10, CDK2AP1, CDCA8,
TMPRSS2, H2BC12, NFX1, SUV39H2, CD46, POLR2A, SAG, AHRR, MBD2, CDK19, DRAM1, CXADR, SUDS3, ITGA6, PGK1, CBL, TYRP1, H2BC1, FOXG1, PBRM1, PPP2R2A, CDK18, BMF, H2BC3, TRIP11,
ENO1, AIP, PMS1, ZBTB33, CKS2, ATF2, DDX5, EIF4A1, IRF4, LBR, IL24, INPP4B, CAMK2G, ANXA2, ARG1, PLAUR, L1CAM, TRPM7, ETV4, NRL, APP, TOP2B, CHD1, CLU, PHF19,
ACSL4, IGFBP2, PEG10, PURA, LEP, NFYA, JAK3, USP22, KDM1B, SP3, CDH5, ARAF, H2BC14, PSMB9, CCP110, MMP13, GATA5, EZR, IHH, SPHK1, TINF2, MRTFA, RPL5, PHLPP1, CCL3,
RRN3, BIK, CAMK4, NOTCH4, BTK, TFF1, SOS2, ZMPSTE24, CTSD, RECK, FABP4, IFNA2, COL1A1, MRTFB, CYP3A4, H2BW1, HLA-A, FRZB, KRT7, H2BC13, H2BW2, GADD45B, FLI1, CASP6, PAK2,
TLR2, H2BC18, ALCAM, KRT20, H2BC5, CTSB, TIAM1, POMC, H2BC4, GABARAPL1, CIP2A, CD99L2, NUP214, MSTN, NUSAP1, SLC2A4, HUS1, RRM1, ATAD2, PFKFB3, E4F1, THOC1, RARS1, HOXA5, SIRT4,
CRBN, ROS1, ILF3, SFRP2, KPNA2, SAV1, BLM, NFATC2, SLC3A2, CISH, ERCC2, PTBP1, CDC23, TIGAR, EPO, GADD45G, PRDM9, FTH1, XPA, ZUP1, TRDMT1, IGF2BP1, NFE2, ASH2L, H2BC15,
LYN, TRIM24, RAC2, ERN1, EIF4A2, SET, H2BC9, HRK, PRL, CUX1, TRAP1, ETV1, PTK2B, CXCL9, NEUROG2, FOXC2, CD68, MTDH, DTL, CCR2, DIRAS3, INCENP, APOE, GDF15, CTSS,
HMGA1, PLCG1, CDX2, SIRT5, CD36, FCGR3A, MAPKAPK2, PIK3R2, PSMA7, MELK, ESRRA, MAML3, PAX8, SOX17, SRSF2, STN1, IRF9, RACK1, SMARCC2, CDK17, PDK4, MAML2, CDC27, TERF2, NDRG1,
PVR, HNRNPD, CCNY, HBZ, PLK2, SOX11, NTRK2, METTL3, SIAH1, SOD1, ELN, FYN, PTHLH, IRS2, ISL1, ETV6, DUSP6, LSM2, IRF8, ING3, ZPR1, SERPINB2, TEAD4, CRABP2, BHLHE40,
PHB2, MYLK, RLBP1, TADA3, PINK1, CCL20, CDC34, MXD1, DNAJB1, MEF2D, ECT2, MAP1A, MAP1B, PPIG, SMARCE1, FCGR1A, PRKCZ, LMO2, DUSP12, MSH3, NCOA4, KAT7, MYOCD, NR4A1, ERVW-1,
EEF1D, HBEGF, KAT8, RIPK1, RFC4, KLF1, PBX1, GDNF, WNT7A, SLC7A5, SETMAR, CTDSPL, MLST8, IDO2, GSR, ATG3, RXRA, AMBRA1, TBX3, BCLAF1, RHOB, IRAK1, AKT1S1, TFEB, SLC2A3,
IRF7, IL13RA2, GOLPH3, RAG2, TXNIP, VPS39, ADAM17, PIN1, PGF, CYBB, MAP3K4, CDH3, CXCL11, TSC1, MRFAP1, MAPKAPK3, PEBP1, DFFB, FCGR3B, ESRRB, CD9, ANGPT2, GABARAPL2, PDK2, IL11,
RASSF2, SNW1, MX1, ADCY10, EGR2, DIAPH1, EGLN2, CRYAA, TAL1, DES, S100A4, OSM, PRKN, KDM2A, SMC4, PRMT6, AURKC, BIRC7, GFI1, ING2, RAD51C, KRT10, RAD23B, SMYD5, PPP2R3B,
SCARB2, NRF1, CCR5, GMNN, SATB1, TP53BP2, LCOR, PNMA3, SUMO4, HEY2, TGFB3, CFAP20, NOG, WWTR1, ANAPC10, EHMT1, RALGDS, DLC1, AICDA, TSPAN31, YWHAZ, ITGA5, DKK2, BAG1, NFIB,
ZFPM1, RPE65, PPARGC1B, EML4, PDE6H, RCVRN, ZBTB7A, WWOX, SUN1, SDHA, KIF4A, PPP1R9B, DEPTOR, ARG2, EBF1, RCBTB2, ADAR, KL, PHF8, MAU2, GALNT8, LTF, HNRNPC, DMAP1, SMC5,
MARK2, CD33, IFNA17, RASSF5, NTRK3, TACR1, CBX2, YAF2, MCM2, NOX1, GLYATL1, TUBB3, CD163, DKC1, EGLN1, NLRP3, POSTN, MXI1, BRD3, PRC1, PHF1, MAZ, MAPKAP1, PPP2R1A, CASP10,
CSK, CITED2, FSCN1, CXCL5, XAF1, PA2G4, GUSB, TFAM, PPP1R15A, TCEA1, DNM1L, CUL5, CDK5R2, PAXIP1, NIPBL, PITX2, PHRF1, HCLS1, PFKM, ENDOG, UCHL1, BCL7A, CAGE1, TGFBI, KSR1,
BOP1, TACSTD2, UBR5, NBN, LIG3, FZD4, MME, FOXC1, H6PD, HOXA7, LAMP1, MAVS, DUSP5, FLNA, GCG, FRS2, FOSB, EGLN3, DGKZ, FOXD3, SELE, MUTYH, PHOX2B, TARBP2, BRMS1L,
SLC16A1, BRIP1, RBM8A, TET3, MAP3K7, TNFSF9, ZER1, NFATC3, PTPN12, WNT2, SENP1, RALA, XPR1, NFATC1, SESN2, BSG, CCR7, TIGIT, BPTF, ATG13, BRMS1, EIF4B, CRK, SMARCD3, CISD1,
PABPC1, DCT, ROBO1, GABPB1, CENPV, TPX2, GNRH1, ZMAT3, RANBP2, YIPF1, HOXB13, TTN, GRK3, EOMES, EREG, NEK6, MMP10, CCL4, TXNDC9, TBX5, GSN, GNAS, ERCC3, ACLY, MTA3,
CD247, HEATR6, SMURF1, PARP2, HNRNPDL, MSN, OCLN, RAG1, ELOB, ERG, ANXA1, CD27, CXCR1, AHCY, PAX2, PDLIM7, PCNT, DHX9, CDA, PPIA, CD81, HSPA9, CANX, TLR7, SKIL,
DLG4, PELP1, CLDN1, ROCK2, LIG1, OGG1, CD63, PRAM1, EIF1AX, VTN, CD5, DSG2, FOSL2, FOXN1, ZFPM2, SMAD6, KAT6B, FANCC, AATF, EEF1A1, RNF8, PCGF6, PERP, POT1, EPHB2,
SMURF2, HTRA2, COL2A1, NEDD4, GLUL, NRP1, IL6R, HNF1B, AMOT, CRABP1, DCN, KPNA1, NONO, TRIB3, EFNB2, MUS81, RHOC, CTDP1, TRAT1, HLA-G, LIMK1, NKX2-2, VAV1, MAP3K11, DLG1,
MAP2K2, CBX4, BNIP3L, PSAT1, ADIPOQ, RNASE1, RNH1, ROM1, MINK1, NCOR2, FOLR1, GAS6, GZMM, RAN, ABCA4, ASF1A, ARRB2, NR2F1, MYBL1, UBA1, CSNK2A2, S100B, ERVFRD-1, FANCI, MRPS18B,
SESN1, MYL2, MAP2K6, G6PD, CXXC1, BCAR1, MIF, MAPT, PRDM14, BMPR2, GPC3, HNRNPU, SERTAD1, KIF2C, RPS14, SNCA, SPTLC3, FOLH1, FURIN, FH, LHX2, GP6, HOXD10, RELN, CNTLN,
RUNX1T1, ANPEP, SNRPN, MDK, GTF2I, SP100, ELOC, MCAM, TWIST2, PLK3, MAP1LC3A, CYP1A2, RBFOX3, KPNA4, ATG14, PRMT7, SIAH2, MEF2A, HTT, MRPS7, EXT2, RRM2B, RDX, STK3, SGK3,
TFE3, NFIA, ADAM10, PBK, ORC6, SYNE1, POLB, SSTR2, NAMPT, TYK2, PTPN1, SCIN, PRAME, ERV3-1, IFNA5, UBC, CAMKK2, ITGB3, TFAP2C, DFFA, LIMD1, RNF4, RPS6KA5, IFNA8, MEOX2,
PROX1, MACROH2A1, SSU72, TCF7, IFNA4, PPP6C, PPP2R3A, IFNA13, ANP32A, TCF7L2, IFNA14, H3C6, ITGAX, STAG2, IKBKE, SATB2, GRP, NUF2, ARRB1, ANK1, ARID3A, IFNA16, ABCB5, CALB1, COX4I1,
IFNA10, HOXB5, GPT, IFNA6, PTGER4, SLAMF1, TLN2, CDC5L, SPRY2, IFNA21, MSI2, HES6, IFNA7, KHDRBS1, NSD3, EIF5B, TOP1MT, PRKCB, MAGEA11, SPTLC1, ABCA1, ZAP70, CHD7, CXCL2, PAK1,
FBL, CEBPG, RPA1, SPHK2, HJURP, TNFRSF10D, VRK1, KLF10, NCOA6, EFNA5, RACGAP1, EIF4A3, UPK2, AGER, LEFTY2, RNF168, USF1, RAD51B, MARCKS, LIG4, MMP12, CCNDBP1, ONECUT2, KIF23, ZNF501,
HOXA10, CDCA2, IGFBP1, TP53AIP1, ZNF763, ZNF44, ZNF436, PSMD5, SSX2, VEGFB, FST, ABCC4, KRT17, CLDN7, WASL, BRDT, HMMR, B3GAT1, TNFRSF4, USP28, SDHAF2, CCNI, SPOPL, MAP2, CAPN1,
DCAF1, FGF19, OPN1SW, TNFRSF8, RSPO1, CD1D, ING4, SCD, ZNF629, ESCO2, ALDH3A1, PSG5, EXT1, CKAP2, MMP17, CD22, ZNF569, API5, APOBEC3B, KBTBD4, NCAPG, SPTLC2, TLN1, TNFRSF11B, ITGAV,
MYT1, VCP, FHL2, IFI16, MICB, DCX, BCL2L12, CDCA7, CYP17A1, HSP90B1, VCAN, DLGAP5, TH, CTAG1B, RPA3, WNT2B, SREBF2, AKAP12, FRK, COL1A2, GPER1, RGN, MED1, RPLP0, GFRA1,
MBD4, PAK4, APOBEC3G, BCL11B, SIX3, MAGEA3, FBP1, BHLHE41, IKZF3, LMO1, DKK4, RABL6, TRAF2, WAPL, RIPK3, ESCO1, PMEL, IVL, GAS1, TDG, FUBP1, SPO11, ANK3, AKAP8, MAP1S,
DCAF7, H3C3, FANCL, MSLN, VSX1, PTK6, RUVBL1, TGFBR3, CIDEA, SMG1, MAFB, MYH11, VDAC1, HSPA1B, CALD1, POLA1, ZBTB4, PARK7, FBXO11, ACVR1B, ELAVL3, CD79A, HLA-DRA, CNTF, PTPN13,
WNT10B, HNRNPL, FZD7, IFNAR1, IER3, MTBP, CLOCK, DNA2, SMPD1, CEP55, AFAP1, RRAS, RPRM, CDX1, PFN1, AIFM2, GPC6, ILF2, CEBPE, WDHD1, INPP5D, LHX1, NCF1, KLF16, HNRNPA2B1,
TIMELESS, PATJ, KCNA3, DAB2IP, NPPA, SMYD4, CDC16, ITGA2, EME1, GSTM1, CKM, PPIF, SALL4, JMY, RCN2, PSMC4, SOX1, RNF123, PKMYT1, KDM3B, SETD1B, FABP7, MATK, PDE6C, FTL,
PHF20, GTF3A, RFC3, SLFN11, ERI1, GRB10, UGT1A1, NFE2L3, SF3B1, PCSK9, SNCG, LCN2, HMGB2, ANK2, CELF1, TRIM59, LGALS9, CXCL14, SMC3, CD70, HOXA13, ADAM19, SUPT5H, TXN2, ASH1L,
POLE, LARP1, IRF2, IL5, USP1, NFYB, PRIM1, DMD, RND3, CAV2, JMJD6, MAPK15, RPGR, TRIM17, ORC2, TICRR, AGO4, PIAS1, TRAF1, CTNND1, ARID5B, THPO, SFPQ, ULK2, LPL,
MRE11, G3BP1, ITGB4, ACVR1, ADRB2, MUC4, MBP, SAMHD1, METAP2, PLAAT4, ITGA4, UGT1A6, XDH, EMSY, YWHAE, KDM7A, BRD7, CD82, RHD, POU2F1, TMBIM4, EDNRB, YEATS4, CTTNBP2, TBX21,
BMPR1A, CDK11B, ETV5, TLE1, RNF20, PEG3, UBE2T, TSG101, PRMT3, PCLAF, EPHA1, CD69, CABLES1, ORC3, PIAS3, RNF43, PSMD14, CFTR, SLC5A5, SESN3, SLC16A3, NHEJ1, PDE6B, CXCL13, FOXO6,
ACAN, NCAPD2, ATP7A, WNT9A, DDX53, SOCS2, PIDD1, HAT1, RAB5A, GABRA1, ABCC2, NEDD9, PIK3R4, DUX4, MSX1, TOB1, TUBA1B, BAG3, PRDM11, ITPR3, ANAPC5, COPS4, CAPN2, ARF1, ANAPC11,
LIFR, LPCAT3, SMPD2, CDK20, ACOX1, MPO, CALN1, CYP2E1, HAND2, PHF21A, STC1, WNT3, UVRAG, ASPG, ITPR1, UBE2L3, NR2F2, WNT4, PRRX1, DPY30, SERTAD3, SIRPA, CBX8, SS18L1, PSME3,
SHPRH, HOXA11, USP9X, NOS2, PHC1, BIRC6, PLIN2, CRYZ, RPSA, PRKD1, SAXO6, PDIA3, CKB, CREG1, ACO1, UBE2D1, MAP2K5, AKR1C3, SRSF3, ASPM, SRRT, KDM4D, NKRF, USP4, PTCH2,
FXR1, CIITA, ALDH7A1, MAPK6, ACVR2A, KPNA7, ELANE, POLE2, HEXIM1, SMARCD1, COX8A, DLX1, USP15, PSEN1, CTDSP1, MEIS2, FANCM, CTSL, CCL22, IFIH1, EFNA3, UGT1A10, DPP4, TAGLN, CKMT1B,
HDAC7, ANG, GYPA, BAZ1B, CBFB, ORC1, NUTM1, SYNE2, GAP43, CYP27B1, RPS19, GDF10, FANCF, NR0B2, SIVA1, SELL, ANAPC1, OGT, BECN2, ZCCHC2, MLLT10, SKI, DBT, MASTL, ZBTB17,
PDGFC, SFRP5, PFKFB2, POU3F3, ZNF217, PIAS4, AIPL1, ISG15, MSX2, BOK, HMGB3, EEF1A2, MAD2L2, TRPM8, TLX1, PTF1A, LDLR, LEPR, GCLC, TAC1, STK4, ARHGAP1, TXNRD1, PPP1R13B, PPP1R13L,
DLX2, WNT7B, PFKFB4, UBE2N, ANLN, SYT1, ACACA, MED23, MRC1, NEUROG3, MAGEA1, SETDB2, USP14, HDGF, MAPK4, IREB2, VLDLR, CACNA1G, STX17, CHI3L1, ACO2, IL22, TCL1A, CX3CL1, BCORL1,
RANGAP1, PAWR, HLA-E, NUP88, MEST, CAPNS1, SFRP4, DEAF1, PTN, TCF12, NEUROD4, ATG16L1, SLX4, UGT1A8, IL1R1, ZC3HAV1, EDN3, POLR1A, SOX6, BCL11A, ASXL1, CKMT2, TRPV4, IGF2BP2, DAP3,
WAS, PNPLA2, GTF2F1, SUN2, CEP70, TNFAIP3, GNL3, PAICS, DUOX1, TRIM27, TYRO3, RUVBL2, SLC16A4, GPR137C, HOXC6, KPNA3, TNRC6A, PPP2R5C, PRDM6, EPB41L3, FANCG, RAD51D, ARHGEF6, SERPINF1, PLAGL1,
ELF3, SIPA1L1, CTNNA1, IL7R, UNC119, KDM4E, NR5A2, HBP1, PRDM8, KHSRP, UGT1A4, UGT1A7, POU2F3, PDS5A, H1-2, EPHA3, NANOS2, DAP, CYP24A1, TRIM25, TRIM71, SLC12A5, GRK2, DCC, DNAJB7,
ATF1, PTPRB, PTS, VEGFD, ANKLE2, COPS8, PREX2, PAX1, CENPS, ITGA3, NUP62, HIF3A, RECQL, OIP5, NR4A3, PHF20L1, HLTF, POLDIP3, AGFG1, TNFSF13B, CERK, PRDX1, NFIC, KCNH1, MMP11,
SLIT3, PRDX3, ALDH1A3, CPT1A, UNG, MAP2K7, TFF3, SMPD3, CASP4, DUSP4, PPT1, RFC5, TACC1, ACVR1C, LRP1B, NDRG2, GOT2, ALPP, ALPL, RFC2, ALKBH5, FANCE, POU4F1, PSEN2, GPC2,
DHODH, TARDBP, SPAM1, ESS2, PURB, TGM2, USH2A, FOXR2, SNIP1, FOXK1
